GO0048477 oogenesis
Homo sapiens, miEAA, miRWalk GO mature

microRNAs (41):
- hsa-let-7a-5p
- hsa-let-7b-5p
- hsa-miR-106b-5p
- hsa-miR-10b-5p
- hsa-miR-1224-3p
- hsa-miR-1229-3p
- hsa-miR-125b-5p
- hsa-miR-130b-3p
- hsa-miR-155-5p
- hsa-miR-15b-5p
- hsa-miR-17-3p
- hsa-miR-183-5p
- hsa-miR-186-5p
- hsa-miR-18a-3p
- hsa-miR-192-5p
- hsa-miR-193b-3p
- hsa-miR-196b-5p
- hsa-miR-205-5p
- hsa-miR-20a-5p
- hsa-miR-215-5p
- hsa-miR-222-3p
- hsa-miR-23b-3p
- hsa-miR-26b-5p
- hsa-miR-27a-3p
- hsa-miR-296-3p
- hsa-miR-30c-5p
- hsa-miR-320a-3p
- hsa-miR-326
- hsa-miR-335-5p
- hsa-miR-33a-5p
- hsa-miR-34a-5p
- hsa-miR-375-3p
- hsa-miR-615-3p
- hsa-miR-744-5p
- hsa-miR-760
- hsa-miR-766-3p
- hsa-miR-877-5p
- hsa-miR-9-5p
- hsa-miR-92a-3p
- hsa-miR-92b-3p
- hsa-miR-93-5p
